GO term: basement membrane assembly
Species: Caenorhabditis elegans
Database: Gene Ontology annotations
Description: The aggregation, arrangement and bonding together of a set of components to form a basement membrane, a part of the extracellular region that consists of a thin layer of dense material found in various animal tissues interposed between the cells and the adjacent connective tissue.
Identifier: GO:0070831
Parent terms: is a basement membrane organization; is a extracellular matrix assembly
Child terms with annotated genes: basement membrane assembly involved in embryonic body morphogenesis (1)
Aspect: biological process
Evidence codes: IBA biological aspect of ancestor

Genes annotated directly (1):
- lam-1 (Laminin subunit beta-1): involved in, IBA

Further genes annotated to more specific terms (1):
ten-1
